Endometrial Endometrioid Adenocarcinoma
Homo sapiens, Harmonizome dataset DisGeNET Gene-Disease Associations

Link: https://www.disgenet.org/browser/0/1/0/C1336905
Set type: disease
Association: gene-disease associations curated from genetic association studies
Measurement: genetic association by data aggregation from genome-wide association and other genetic association studies

Genes (47):
- AGTR1 (angiotensin II receptor type 1)
- ANGPT2 (angiopoietin 2)
- APC (APC regulator of Wnt signaling pathway)
- APOE (apolipoprotein E)
- AR (androgen receptor)
- BAX (BCL2 associated X, apoptosis regulator)
- BRCA2 (BRCA2 DNA repair associated)
- CCN4 (cellular communication network factor 4)
- CCND1 (cyclin D1)
- CLU (clusterin)
- CTNNB1 (catenin beta 1)
- CYLD (CYLD lysine 63 deubiquitinase)
- DKK3 (dickkopf Wnt signaling pathway inhibitor 3)
- EGFR (epidermal growth factor receptor)
- EPHB2 (EPH receptor B2)
- ERAP1 (endoplasmic reticulum aminopeptidase 1)
- ESR1 (estrogen receptor 1)
- FOXO1 (forkhead box O1)
- GABPA (GA binding protein transcription factor subunit alpha)
- GATA4 (GATA binding protein 4)
- GPX3 (glutathione peroxidase 3)
- HOMER2 (homer scaffold protein 2)
- HSD17B2 (hydroxysteroid 17-beta dehydrogenase 2)
- HSD17B7 (hydroxysteroid 17-beta dehydrogenase 7)
- IRF1 (interferon regulatory factor 1)
- KEAP1 (kelch like ECH associated protein 1)
- KRAS (KRas proto-oncogene, GTPase)
- L1CAM (L1 cell adhesion molecule)
- MAPK1 (mitogen-activated protein kinase 1)
- MLH1 (mutL homolog 1)
- MRC1 (mannose receptor C-type 1)
- MTA1 (metastasis associated 1)
- MUC16 (mucin 16, cell surface associated)
- NFE2L2 (NFE2 like bZIP transcription factor 2)
- PCNA (proliferating cell nuclear antigen)
- PGK1 (phosphoglycerate kinase 1)
- PGR (progesterone receptor)
- PIK3CA (phosphatidylinositol-4,5-bisphosphate 3-kinase catalytic subunit alpha)
- POLE (DNA polymerase epsilon, catalytic subunit)
- RRBP1 (ribosome binding protein 1)
- RRM2 (ribonucleotide reductase regulatory subunit M2)
- SFRP1 (secreted frizzled related protein 1)
- SFRP4 (secreted frizzled related protein 4)
- TP53 (tumor protein p53)
- TSPYL5 (TSPY like 5)
- VEGFA (vascular endothelial growth factor A)
- VPS51 (VPS51 subunit of GARP complex)
